miR-21 (microRNA 21)
Homo sapiens, LncTarD

Positively regulated targets (1):
- SNHG1 (small nucleolar RNA host gene 1): Hepatocellular carcinoma, AKT signaling pathway(+); PMID 31053148

Negatively regulated targets (2):
- GAS5 (growth arrest specific 5): Cancer, sponge, tumor-suppressive function(+); PMID 23933812
- CASC2 (cancer susceptibility 2): Renal cell carcinoma, sponge, cell proliferation(+);cell migration(+); PMID 27222255
